# bilirubin metabolic disorder

Organism: Homo sapiens
Source: Harmonizome dataset GWASdb SNP-Disease Associations
Set type: disease
Association: gene-disease associations by manual GWAS curation
Measurement: genetic association by data aggregation from genome-wide association and other genetic association studies

An inherited metabolic disorder that involves elevated levels of bilirubin resulting from disruption of bilirubin metabolism. (Human Disease Ontology, DOID_2741)

Genes (73):
- UGT1A10 (UDP glucuronosyltransferase family 1 member A10)
- UGT1A3 (UDP glucuronosyltransferase family 1 member A3)
- UGT1A7 (UDP glucuronosyltransferase family 1 member A7)
- UGT1A6 (UDP glucuronosyltransferase family 1 member A6)
- UGT1A8 (UDP glucuronosyltransferase family 1 member A8)
- MROH2A (maestro heat like repeat family member 2A)
- UGT1A1 (UDP glucuronosyltransferase family 1 member A1)
- UGT1A4 (UDP glucuronosyltransferase family 1 member A4)
- USP40 (ubiquitin specific peptidase 40)
- DGKD (diacylglycerol kinase delta)
- SLCO1B3 (solute carrier organic anion transporter family member 1B3)
- PLA2R1 (phospholipase A2 receptor 1)
- SLCO1B1 (solute carrier organic anion transporter family member 1B1)
- CFAP45 (cilia and flagella associated protein 45)
- DCHS2 (dachsous cadherin-related 2)
- SAG (S-antigen visual arrestin)
- ATG16L1 (autophagy related 16 like 1)
- TKTL1 (transketolase like 1)
- ORMDL1 (ORMDL sphingolipid biosynthesis regulator 1)
- SLCO1A2 (solute carrier organic anion transporter family member 1A2)
- EPCIP-AS1 (EPCIP antisense RNA 1)
- TMEM187 (transmembrane protein 187)
- EXOSC2 (exosome component 2)
- SLC67A1 (solute carrier family 67 member 1)
- UGT1A5 (UDP glucuronosyltransferase family 1 member A5)
- MSL3B (MSL complex subunit 3B)
- TDRP (testis development related protein)
- SLC39A8 (solute carrier family 39 member 8)
- NALCN (sodium leak channel, non-selective)
- HJURP (Holliday junction recognition protein)
- ACOXL (acyl-CoA oxidase like)
- ZNRF3 (zinc and ring finger 3)
- ERCC4 (ERCC excision repair 4, endonuclease catalytic subunit)
- EMSY (EMSY transcriptional repressor, BRCA2 interacting)
- SHISA9 (shisa family member 9)
- ASZ1 (ankyrin repeat, SAM and basic leucine zipper domain containing 1)
- CNTN1 (contactin 1)
- PLXNA4 (plexin A4)
- KLHL1 (kelch like family member 1)
- ARHGEF7 (Rho guanine nucleotide exchange factor 7)
- PRDM16 (PR/SET domain 16)
- EXOC6B (exocyst complex component 6B)
- ADGRL3 (adhesion G protein-coupled receptor L3)
- KRCC1 (lysine rich coiled-coil 1)
- SLC8A3 (solute carrier family 8 member A3)
- PLPPR1 (phospholipid phosphatase related 1)
- SLIT3 (slit guidance ligand 3)
- XXYLT1 (xyloside xylosyltransferase 1)
- GUCY1B2 (guanylate cyclase 1 soluble subunit beta 2 (pseudogene))
- LOC285423
- SLC17A1 (solute carrier family 17 member 1)
- PCP4 (Purkinje cell protein 4)
- TSHZ2 (teashirt zinc finger homeobox 2)
- LOC392232
- STK32B (serine/threonine kinase 32B)
- CCSER1 (coiled-coil serine rich protein 1)
- PSD3 (pleckstrin and Sec7 domain containing 3)
- GRHL1 (grainyhead like transcription factor 1)
- CDH13 (cadherin 13)
- SLCO1C1 (solute carrier organic anion transporter family member 1C1)
- EFCAB6 (EF-hand calcium binding domain 6)
- THSD7B (thrombospondin type 1 domain containing 7B)
- PDE4D (phosphodiesterase 4D)
- ZNF717 (zinc finger protein 717)
- WDR72 (WD repeat domain 72)
- FBLN1 (fibulin 1)
- ITPRIP (inositol 1,4,5-trisphosphate receptor interacting protein)
- LDLRAD4 (low density lipoprotein receptor class A domain containing 4)
- ERBB4 (erb-b2 receptor tyrosine kinase 4)
- CHD9 (chromodomain helicase DNA binding protein 9)
- ZC2HC1B (zinc finger C2HC-type containing 1B)
- DMD (dystrophin)
- AWAT2 (acyl-CoA wax alcohol acyltransferase 2)

Link: http://jjwanglab.org/gwasdb/gwasdb2/gwasdb2/go_trait/DOID:2741
